Organism: Mus musculus
Source: Alliance of Genome Resources curated wild-type expression
Aspect: anatomical structure

Genes expressed here (18):
- Ano1 (anoctamin 1, calcium activated chloride channel): (TS23, RNA in situ)
- Cdh4 (cadherin 4): (TS23, RNA in situ)
- Col18a1 (collagen, type XVIII, alpha 1): (TS23, RNA in situ)
- Col3a1 (collagen, type III, alpha 1): (TS21, RNA in situ)
- Col6a1 (collagen, type VI, alpha 1): (TS23, RNA in situ)
- Gja1 (gap junction protein, alpha 1): (TS23, RNA in situ)
- Gng2 (guanine nucleotide binding protein (G protein), gamma 2): (TS21, RNA in situ)
- Nphp1 (nephronophthisis 1 (juvenile) homolog (human)): (TS21, RNA in situ)
- Nr2f2 (nuclear receptor subfamily 2, group F, member 2): (TS20, immunohistochemistry) PMID:28818950
- Prickle2 (prickle planar cell polarity protein 2): (TS21, RNA in situ)
- Sfrp2 (secreted frizzled-related protein 2): (TS21, RNA in situ) PMID:16700072; (TS22, RNA in situ) PMID:16700072
- Slc3a1 (solute carrier family 3, member 1): (TS21, RNA in situ)
- Smoc2 (SPARC related modular calcium binding 2): (TS21, RNA in situ)
- Tbx2 (T-box 2): (TS21, RNA in situ) PMID:22223620
- Tbx3 (T-box 3): (TS21, RNA in situ) PMID:22223620
- Tgm5 (transglutaminase 5): (TS21, RNA in situ)
- Tshz3 (teashirt zinc finger family member 3): (TS21, RNA in situ)
- Wt1 (WT1 transcription factor): (TS20, immunohistochemistry) PMID:28818950

Structure: coelomic epithelium of female mesonephros
Identifier: EMAPA:28934
Parent terms: is a coelomic epithelium of reproductive system; is a female reproductive system epithelium; part of mesonephros of female
